Organism: Homo sapiens
Source: miEAA, NPInter mature

microRNAs (8):
hsa-miR-216a-3p, hsa-miR-144-3p, hsa-miR-363-5p, hsa-miR-92a-1-5p, hsa-miR-367-3p, hsa-miR-3681-3p, hsa-miR-25-3p, hsa-miR-92b-3p

microRNA set: NONHSAG016903
